microRNA set: Ophtalmological
Species: Mus musculus
Database: miEAA, MNDR precursor

microRNAs (13):
mmu-mir-106a mmu-mir-133a-1 mmu-mir-142a mmu-mir-146a mmu-mir-150 mmu-mir-181a-1 mmu-mir-182 mmu-mir-183 mmu-mir-184 mmu-mir-199a-1 mmu-mir-214 mmu-mir-31 mmu-mir-96
